Phenotype: abnormal lens
Species: Xenopus tropicalis
Database: Xenbase phenotype annotations
Description: Abnormality of lens.
Identifier: XPO:0100918
Synonyms: abnormality of lens

Genes whose perturbation gives this phenotype (1):
- hspb1 (heat shock protein family B (small) member 1): morpholino injection PMID:32420594
